Disease: spermatogenic failure 27
Species: Homo sapiens
Database: Rat Genome Database disease ontology annotations
Description: A spermatogenic failure characterized by multiple morphologic abnormalities of the sperm flagella, loss of the central pair of microtubules, loss of the inner dynein arms, and peripheral doublet disorganization of the flagella that has material basis in homozygous or compound heterozygous mutation in AK7 on chromosome 14q32.2.
Identifier: DOID:0111928
Synonyms: AK7-RELATED CONDITION; SPGF27
Parent terms: is a autosomal recessive disease; is a spermatogenic failure
Evidence codes: IAGP association of genotype and phenotype

Genes annotated directly (1):
- AK7 (adenylate kinase 7): IAGP from ClinVar; IAGP from OMIM; IAGP from ClinVar PMID:25741868; 1 more
